Ollier disease
Homo sapiens, Orphanet rare diseases and associated genes

A rare primary bone dysplasia characterized by multiple enchondromas (benign cartilage-forming tumors). The lesions are generally unilateral or asymmetrically distributed. The most common affected site is the appendicular skeleton.

Identifier: ORPHA:296
Parent terms: is a Malformation syndrome with hamartosis; is a Primary bone dysplasia with disorganized development of skeletal components; is a Overgrowth syndrome; is a Genetic bone tumor; is a Inherited cancer-predisposing syndrome; is a Rare bone tumor

Associated genes (3):
- IDH1 (isocitrate dehydrogenase (NADP(+)) 1): disease-causing somatic mutation(s), PMID:22057236 PMID:22057234
- IDH2 (isocitrate dehydrogenase (NADP(+)) 2): disease-causing somatic mutation(s), PMID:22057236 PMID:22057234
- PTH1R (parathyroid hormone 1 receptor): disease-causing germline mutation(s) (loss of function), PMID:11850620 PMID:18559376
